Gene set: PMC2850885__F7
Species: Homo sapiens
Database: Harmonizome dataset PFOCR Pathway Figure Associations 2024
Description: Proposed model of a EGFR/Beta-catenin/cyclin D1 signaling pathway in oral cancer (Pathway Figure Optical Character Recognition, )
Study: PMC2850885
Link: https://pfocr.wikipathways.org/figures/PMC2850885__F7.html
Set type: pathway
Association: protein-pathway associations extracted from figures in published literature
Measurement: association by literature curation

Genes (7):
- APC (APC regulator of Wnt signaling pathway)
- CCND1 (cyclin D1)
- CDH1 (cadherin 1)
- CTNNB1 (catenin beta 1)
- EGF (epidermal growth factor)
- EGFR (epidermal growth factor receptor)
- HDAC1 (histone deacetylase 1)
